ligase activity
Homo sapiens, Harmonizome dataset GO Molecular Function Annotations 2015

Catalysis of the joining of two substances, or two groups within a single molecule, with the concomitant hydrolysis of the diphosphate bond in ATP or a similar triphosphate. (Gene Ontology, GO_0016874)

Link: http://amigo.geneontology.org/amigo/term/GO:0016874
Set type: molecular function

Genes (422):
RTCA, ACACA, RNF146, BIRC7, RNF41, WWP2, ATG3, CDC34, HECW1, LRRC47, STUB1, LIAS, UBE2T, ARIH1, RNF139, UBE2M, RNF40, HUWE1, ACSL5, UBE2F, UBE4B, TRIM23, GATB, NEDD4L, TTLL3,
UBOX5, RNF126, RNF220, HACE1, UBE3D, RLIM, RAG1, ASNSD1, CBLL2, TTLL6, UBR5, HARS1, MTHFD2L, RNF25, ACSL3, RNF8, RAD18, RNF144A, HECW2, ACSS1, GARS1, HECTD3, PPCS, RNF167, EARS2,
NEURL1, MARS1, CBLL1, ARIH2, RFWD3, RNF103, ACSM3, WARS2, UBR4, COP1, RNF38, MIB1, MTHFD2, MTHFD1, UBR1, RBX1, IARS1, RNF128, UBE2Q2, XIAP, ACSF2, SLC27A2, MARCHF11, PIAS4, KARS1,
RNF111, TMEM129, CBL, TRIM39, RCL1, AACS, LARS1, FARSA, RNF185, TNFAIP3, RNF6, AREL1, GCLM, NEDD4, DTX1, FAAH, NARS1, PPIL2, TRIM36, SLC27A1, TTLL5, UHRF1, LNX1, EPRS1, TRAF6,
RNF114, RNF123, RNF34, TRIM17, MARCHF9, DALRD3, ACSBG1, RNF19B, UBR3, UBE2QL1, TRIM32, SARS2, ACSL1, TRIM8, XRCC4, DARS1, RARS2, TRIM68, PFAS, DTX4, TRIML1, TTLL7, GMPS, TRIM50, MCCC1,
TRIM2, TTLL9, PELI3, RIMKLB, ACSM1, CARNS1, ADSS1, TTC3, RNF216, RANBP2, SYVN1, CPS1, MARCHF10, TTL, UBR2, CBLB, MARCHF4, UBE2N, DTX2, AARS2, TTLL11, G2E3, NEURL3, VARS2, IARS2,
FDXACB1, ACSM2A, ACSS3, HERC1, HLTF, UBA1, MUL1, HECTD1, NSMCE2, NADSYN1, ACSF3, NEURL1B, SUCLA2, TRIM5, HARS2, MID1, FANCL, TRIM38, PRPF19, HERC3, RNF19A, CBX4, UFL1, PJA1, UBE2S,
UBR7, QRSL1, UBE2Q1, CARS1, MKRN2, DTX3, RNF125, UBA7, TRAF2, NAPRT, ACSL4, HLCS, BARD1, TRAF3, PELI1, TRIM37, MEX3C, BRCA1, NFX1, RNF217, RNF130, SMURF1, MARCHF5, ZNRF3, UBE4A,
GCLC, TRIM33, NAE1, WARS1, DPH6, BIRC3, RNF135, UBE2A, RING1, UBE3A, MOCS3, UCHL1, VARS1, PJA2, RARS1, UBA2, RNF5, TARS1, TRIM21, ATG7, RNF115, HECTD2, MID2, TRIM13, PELI2,
SLC27A4, BIRC6, IRF2BP1, ACLY, MDM2, CCNB1IP1, ASS1, SUCLG2, UBE2D1, UBE2Z, RNF14, UBE2O, RNF4, LARS2, NARS2, MARCHF8, RNF213, YARS1, CNOT4, ADSS2, DZIP3, CTPS2, UBE2E1, HERC4, TRIM62,
LGSN, ACSM5, RNF43, ASNS, ACSM6, TRIM69, MARCHF3, UBE2E3, NHLRC1, ZNRF1, TRAF7, MSL2, RNF2, PRKN, RNF31, FAAH2, FARS2, UBE2B, SIAH2, BIRC2, RBCK1, TRIM9, LIG1, MTHFD1L, TRIM4,
WWP1, SUCLG1, GATC, TRIM22, UBE3B, RNF170, PDZRN3, ATG5, UBA5, UBE2L6, SLC27A6, KCMF1, UBE2I, RNF20, UBE2C, RNF180, TRIM28, UBE2E2, MKRN3, ACSM2B, AMFR, CBLC, CHFR, DTX3L, TRIM27,
AASDH, BTRC, CTPS1, GSS, TPGS1, ACSS2, PCCB, SAE1, SLC27A5, RNF152, RBBP6, MKRN1, UBE2D2, SH3RF1, UBE2R2, TTLL1, TRIM56, LTN1, UBE2K, RNF144B, DARS2, PARS2, ZSWIM2, TOPORS, TRIP12,
TRAIP, FARSB, ATG12, UNKL, UBE2L3, CAD, RCHY1, UBE2D3, EGR2, QARS, MGRN1, GLUL, HERC2, SLC27A3, UBE2G1, UBE2G2, MARCHF1, MARCHF6, RNF13, SMURF2, SHPRH, LIPT2, TRIM58, TRIM24, TARS3,
MYLIP, BRAP, TRIM63, MARCHF7, LIG4, E4F1, UBE2J2, HERC5, MARS2, ACSL6, ZFP91, TTLL2, TRIM25, TTLL4, SIAH1, RNF138, ITCH, MCCC2, SH3RF2, UBE2D4, PCCA, GART, PIAS3, YARS2, NSMCE1,
RFFL, CARS2, ZNRF2, LIG3, UBE3C, UHRF2, RIMKLA, ACACB, TRIM71, UBE2H, TRIM11, ACSBG2, UBA6, TARS2, RNF212, FPGS, PIAS2, AIMP1, HERC6, RTCB, BTD, PAICS, TRIM31, RNF149, UBE2U,
LRSAM1, MARCHF2, RNF187, TRIML2, PIAS1, PC, MYCBP2, TTLL10, UBE2J1, RNF169, TRIM41, UBE2W, RNF133, UBA3, RNF181, MIB2, ATG10, AARS1, ACSM4, RNF182, SARS1, RNF168
